# sulfinpyrazone

Organism: Homo sapiens
Source: DSigDB
Evidence: approved drug, ChEMBL activity

Targets (6):
- ALDH1A1 (aldehyde dehydrogenase 1 family member A1): Potency 794.3 nM
- CYP3A4 (cytochrome P450 family 3 subfamily A member 4): Potency 12589.3 nM
- EHMT2 (euchromatic histone lysine methyltransferase 2): Potency 7079.5 nM
- VDR (vitamin D receptor): Potency 28183.8 nM
- HPGD (15-hydroxyprostaglandin dehydrogenase): Potency 22387.2 nM; Potency 10000.0 nM; Potency 12589.3 nM
- KDM4E (lysine demethylase 4E): Potency 17782.8 nM
